Organism: Drosophila melanogaster
Source: Alliance of Genome Resources disease annotations

Associated genes (1):
- Glos (Gaulos): implicated, CEA (P{GD17786}unspecified) PMID:35861185

Disease: neurodevelopmental disorder with microcephaly, cataracts, and renal abnormalities
An autosomal recessive intellectual developmental disorder that is characterized by global developmental delay, microcephaly, cataracts, and renal abnormalities and that has material basis in homozygous mutation of the GEMIN4 gene on chromosome 17p13.
Identifier: DOID:0081263
Synonyms: GEMIN4-RELATED CONDITION; NEDMCR; NEDMCR syndrome
Parent terms: is a autosomal recessive intellectual developmental disorder; is a microcephaly; is a kidney disease; is a cataract
